Organism: Mus musculus
Source: Enrichr library MGI Mammalian Phenotype 2017
Set type: genes associated with a phenotype

Genes (11):
- Aldh1a2 (aldehyde dehydrogenase family 1, subfamily A2)
- Chd7 (chromodomain helicase DNA binding protein 7)
- Egr2 (early growth response 2)
- Fbln1 (fibulin 1)
- Gbx2 (gastrulation brain homeobox 2)
- Hoxa1 (homeobox A1)
- Hoxa3 (homeobox A3)
- Hoxb3 (homeobox B3)
- Tbx1 (T-box 1)
- Lmo4 (LIM domain only 4)
- Nkx2-9 (NK2 homeobox 9)

Set: MP:0004568 fusion of glossopharyngeal and vagus nerve
